# Pan-oligodendroglial cell, Brain

Organism: Mus musculus
Source: CellMarker 2.0
Tissue: Brain
Condition: normal

Marker genes (1):
- Sox10 (SRY (sex determining region Y)-box 10): experiment (PMID 35137157)

Papers: Transcription factor Zfp276 drives oligodendroglial differentiation and myelination by switching off the progenitor cell program. Nucleic acids research 2022 (PMID 35137157)
